# MON

Organism: Homo sapiens
Source: Harmonizome dataset DepMap CRISPR Gene Dependency
Set type: cell line
Association: gene-cell line associations by sensitivity of cell line to gene knockdown
Measurement: relative cell proliferation

Atypical Teratoid/Rhabdoid Tumor cell line (Cancer Dependency Map)

Genes (1652):
ASAP1, KIF5B, PCLAF, ARHGAP17, FCN3, FKBP1B, PHF19, FOXJ3, ZBTB22, PLEKHA7, ASB12, B9D2, C1orf159, C5orf24, RCAN3, CDC42EP3, LIMD1, TYMP, MRAP, THY1, AGMAT, MUC12, GNG13, TDRD3, FBXO16,
SLC66A1, RTN4RL1, TXNDC5, S100A16, DAAM2, C1QA, PLD4, GPR158, CCHCR1, FBXL14, RHOU, SPIRE2, PMM1, IQSEC3, FOXL1, SMIM29, MXD3, KIF13A, BTN1A1, PDCD1, HES5, SLC17A9, CLEC4D, RMC1, FNDC4,
MOSPD2, PPT1, TBC1D13, SECISBP2L, NRIP3, PRPS1, CDC14B, THAP4, HDC, OR1L3, GLA, CHRNB1, NSMAF, ZNF140, PHRF1, CORO7, OR4F15, RSPO2, OR6B2, VPS26B, NXPH2, FKBP4, PEBP4, ULBP1, DTX4,
ARPC5L, LGMN, FAM20C, RUSC1, DGKG, STK25, ISOC2, DCAF4, CHST7, ADGRG6, SMTNL2, SLC35E2B, NEK9, GNG12, BEND4, CUBN, TK2, TXLNA, DSE, RSPO4, AKT1S1, WDFY1, LRRC23, TREX2, ZBTB18,
HOXA5, HCST, NKX2-3, SFMBT1, PAPSS2, RXFP2, CARD16, SBF1, QSOX1, SMAD3, MMP25, HDHD2, TRAF3IP2, KCNG4, MEX3B, STK26, CARD18, LSMEM2, ERLIN1, BDKRB1, GGT6, RXFP4, LZTS2, FUT1, ATG7,
ETV3, GPR162, PHYHIP, KASH5, H3C12, BTBD1, HDLBP, FHIP2A, KLF6, TMEM121B, CAMTA2, ART1, FGF6, CCSAP, BOD1, TRDMT1, ATP11B, ZNF692, PNMA2, PLEKHG6, OTUD7B, CHRAC1, TMEM102, PRCD, HLX,
PKP3, GOLGA3, KDM1B, GLDC, TLR8, MET, KCTD2, N4BP1, DLEU7, H1-6, CACNA2D4, MPND, ALDH8A1, TBC1D22A, TNNC1, EMC9, VSTM5, ZNF226, FAM209A, DCAF5, MDK, CYBB, ECM1, ZNF92, RASSF5,
SIRAL2, WDR72, SLC28A1, DCST1, GRP, HTR1D, MRGPRG, ZNF7, SMG9, RP1L1, NSD1, APOLD1, C21orf58, SOX17, YTHDF1, KHK, CHN2, PLCL1, RGCC, ACKR1, CDK5RAP2, XXYLT1, OLR1, CBX5, SAPCD2,
TSPOAP1, ABHD16B, ARSA, AHCYL2, MTMR9, UNC119B, ATP1B1, NINJ2, SLC30A5, PPM1M, CDC42BPB, SRARP, HERC6, LMOD2, NRBP2, LZTS3, PIN1, PYCR3, TRIM40, ATF7IP, OR2W1, TRADD, ARFIP1, PIAS2, GPRC5D,
DUOXA2, DAOA, KCNRG, COL27A1, FREM2, GNG10, PXDC1, THSD1, KRTAP15-1, MAPRE3, PCDHAC1, OAZ3, SKI, RALGDS, MAGEA11, IRX3, SLC27A2, MRFAP1L1, FASTKD1, SACK1E, MARVELD3, CPLX1, MORN1, FAM181A, PON3,
STK17A, TRIM34, LAMC3, NCLN, FAM174C, ERLEC1, CYBRD1, CARF, IGLL5, CALCOCO1, DGKD, ARRDC1, TMEM256, LRRC56, EBP, PRX, CD59, BHLHA15, SMYD4, MYBPC1, MEX3D, CRMP1, PAFAH1B2, CPS1, SLC11A1,
WNK3, TFAP2E, CDCA7L, MIER1, BMP6, TMEM88, PTF1A, WSCD1, MYL3, EIF4A2, TMEM212, TDRP, CREG2, TRIM38, CLDN9, R3HCC1, LRP11, DNAH14, TCTA, HDAC9, TMEM234, OR2L13, PCDHB6, SIT1, RAB2A,
TCF19, GPR135, PPIP5K1, REG3G, MYO1C, TICAM1, NPPC, VCAN, RIPOR1, CAMK2G, PPP1R15A, DHDH, DUSP19, FHIP1A, NLN, PPP1R3B, LYPD1, BCAR3, RETREG3, ABRA, PID1, GPR156, ZDHHC2, SCN2A, WRNIP1,
RAPGEF3, ZDHHC12, AKIP1, ZNF793, PNPLA8, SUMF2, TRMT2B, EDN3, ZNF233, MFSD2B, DNASE1L3, HMOX2, MAP4K3, PDLIM3, TDRD7, ID4, ZNF740, OVCA2, PRMT2, RIPK2, ZNF580, ZNF701, EIF4E3, SEMA3F, ASAP3,
SLC47A2, ABCD1, PCDHGB3, DHX57, HLCS, CACUL1, CCDC78, VAX1, PCSK4, SOX12, CCDC120, CALU, SLC2A3, GUCY1B1, SLC26A1, LRBA, KLHL17, TEKTIP1, NEURL2, MGAT5B, HTR6, SERPINF2, CCL26, TMEM86B, SLC25A37,
EMC8, CDK2AP2, HDDC3, FAIM2, DAG1, ARMS2, ROR1, PRTN3, MAP7D1, PRKX, WDR27, CD27, BMP2K, PLXNA1, SAPCD1, VPS13B, GNAT1, TRIM24, FBXO28, RNF112, MARCHF11, TRAPPC6A, MORC2, NLRP4, RAB28,
KIAA0232, CRYGS, EPB42, RNF44, ZNF385A, ATF5, EVI2A, ASGR2, TDRD12, SLC25A18, ATRNL1, THAP10, OR4D5, TMEM229A, NAGA, PTK6, PIGX, PMS2, FSTL3, ZNF629, PDXP, LPCAT4, SLC75A1, SNORC, SLFN14,
AKAP13, SLC26A5, CD80, IL31, AHSG, IRF7, EEPD1, CCDC142, UPRT, SCARA5, BCL7C, TOR1B, PRKAR2B, IFT81, KCNH4, FNDC10, CRAT, ROM1, KBTBD12, IL17D, PDE8B, SLC25A34, DNAJC5G, CCDC50, ZNF224,
ZKSCAN2, NPM2, PRSS23, NUDT13, OR6M1, TMEM125, TMED5, PARD6G, METRN, PRKD2, BCAM, WDR45, ZNF575, SIX3, ACYP2, GALNT9, ZNF839, GJC1, DRC2, FSTL5, TRERF1, S100G, GNAI3, NR0B2, BCL2L12,
PKD2L1, QRICH2, PPP1R27, TMEM54, PRXL2C, HDHD5, FADS3, HINT2, CRADD, PAGE2, ZFP91, RNF214, DTNB, SNX5, HOATZ, GPR119, GPD1L, SLC16A6, RNF223, ESM1, STIMATE, AMZ2, BTN3A2, H4C2, PWWP3B,
SMYD2, HSPB9, RNF14, TMEM18, CCDC13, RTL6, LBX2, NTSR2, EIF2AK2, CBX7, UBE3C, IQGAP2, AMFR, CDC42BPG, HRAS, IFI35, ZDHHC18, TANK, STT3B, NIPSNAP3B, PHKB, C19orf67, CHRNA2, INPP4B, SLFNL1,
TNC, MEIS2, CLIC1, TP53AIP1, FILIP1, TMEM42, ANOS1, SECTM1, TPBG, KRT2, FKBP3, NTMT1, SESN1, GLYR1, HIPK3, SWI5, ZNF26, NDRG1, MEF2D, RGS19, FAF1, ARL8A, MMP26, GATA6, FAM133A,
FRAT1, ATOH8, SNX17, ASB16, DEPP1, A1BG, NAPRT, SMKR1, MAPK15, ZP1, TNP1, OR2Y1, ALPP, PHF10, ZNF121, DIPK2B, PLIN5, TRPC1, PCGF2, ICMT, GPR151, ZFYVE1, CLEC3B, NCBP3, SERPINC1,
SHH, IQCE, TAF7L, UTF1, MAP6, SYNGR3, NCF1, SLC9A2, SMCR8, UGGT2, ADAP1, MANBAL, ADORA2A, EIF1B, HGF, LIMK1, DNM1, NF2, HOXD8, BCL2L13, PSPN, NMB, TBC1D1, WRAP53, SLC4A11,
LRRC24, NSMF, LRRN4, OR2H2, RFPL4B, ZNF672, WFIKKN1, HSD17B1, PHF23, RTP5, MYLK4, SYNE1, CTRC, RPS6KA5, DKK4, UPF3A, KHDRBS3, CAPN7, TAL2, ST3GAL4, DMKN, CPD, AXDND1, GPR132, VWA1,
TLCD5, PRRC2C, RAD51AP1, TMEM170A, SLC37A3, GATAD1, VSX2, LRCH2, COL11A2, SLC23A1, IL27RA, TUBA8, TMEM151B, ENDOV, AQP3, BTBD3, IL17REL, TMED4, ABCC11, NPFFR1, GLRX2, CYS1, NEK11, STOML3, YPEL2,
THBS2, PTPRZ1, KDM5A, TPRN, SULT4A1, TMEM35B, C3orf70, TRAFD1, APPL1, EOMES, BAIAP2L2, SMARCC2, WDR38, MTMR6, NEUROG3, PGBDF, GRIP1, ENHO, ZSCAN10, COLEC11, CAST, DHRS1, GNPAT, PRSS21, SLC9D1,
PLB1, TAF15, UCHL3, TMEM106A, NFKBIA, BDNF, IWS1, WNT8A, ZZEF1, BAZ2B, ONECUT3, ZBTB34, VASH1, GARIN5A, PDE11A, ADNP2, VAMP2, UBE2A, SLC39A3, THTPA, ARTN, BIN3, COL18A1, SMAD6, ZNF829,
MYO1A, ATP8B3, DAPK3, LASP1, TEX22, PCDHA8, UGGT1, RAB34, FBXO3, TMEM14C, NPDC1, KRCC1, CORO6, SDC2, C15orf40, B3GALT4, NHS, NACC1, OR2T5, FAM135A, CELF4, ALKBH7, C1QTNF2, CHGB, MFAP2,
NAA38, MRNIP, C6orf141, LIG4, SMPDL3B, JMJD8, ATP6V1E2, LMTK1, TMEM107, CLRN2, AMDHD2, BTNL8, DDIT3, IZUMO2, KLK12, RAB3A, MECP2, SPATA21, SPG11, EIF5A2, TUSC1, SIGLEC10, CLBA1, GPR174, SLC25A17,
MYH2, PAQR3, SH3BGRL3, RUBCNL, POU1F1, SACK1D, DDX31, CNPY4, AGAP1, BZW1, HLA-C, MIEN1, SOHLH1, SLC25A25, FMO2, SH3D19, GSDMB, H1-1, CES4A, TYSND1, TMEM87B, IGF2R, SPAG17, KLK8, SLC22A2,
KLC1, PERP, GYS1, SCARF2, ANXA5, SRSF4, ATP5MGL, ZFAND2B, SELPLG, HCAR2, ENC1, TMCO4, HPS3, GLIPR1L2, IKBIP, KRT25, SLC2A12, SAP30, ARL14EP, FN1, CYTH4, VWA7, ARRDC3, MC1R, SEC14L5,
ENTR1, ANKRD53, RNFT2, ADO, TSPYL1, HELZ, KLHDC1, HSD17B7, PFKFB4, GLUD1, SMARCA1, POU4F2, CLDN12, RIPPLY3, HEMK1, EXOG, DCUN1D4, DUSP15, SNTB1, NFE2, ACSM2A, SQOR, PLXNB2, LTBP1, ARLN,
CAPS, METTL24, TOR1AIP1, TINAGL1, TPGS1, HOXC11, VPS37D, HPX, TPM3, SGCE, TTLL2, ADAM33, BIRC2, FBXW5, P3H1, CETN2, TMEM230, BSX, SETD4, CLEC2D, NAA80, HOXB1, KISS1R, TWIST1, C16orf95,
TRPV1, MRI1, PRDM6, SULT1C2, ARMC6, RNF126, SLC1A1, TMC4, LAP3, KCTD11, CDKL3, TNFRSF19, OR5K3, FOXC2, SORBS2, PADI2, FAM120AOS, PALM, TIGD5, IFT54, CLN8, SAT2, BEAN1, FOXO3B, HMBS,
PPP1R18, SLC36A3, KCNK7, ASCL4, ATG16L2, SP3, LIN7C, WNT3A, PPP2CB, GPIHBP1, C1QTNF5, SUN2, IVL, SLC7A6, UQCR11, CAPN1, ARSJ, G3BP2, LPP, OR5H14, CREG1, PNMA1, CD320, KRTAP1-1, RRAS2,
ADH7, MC3R, FLG, HOOK3, MIIP, MYL5, UTP14C, KCTD7, FAM221A, MAML2, CTSL, SLC27A5, ZBTB44, BDH2, TMEM37, RBMXL2, STARD10, SPNS1, RNF17, IFIT1, SUN3, GLI1, ERP44, PLIN2, CCDC179,
CMTM6, PASK, RTN2, FIBCD1, PYM1, FUT7, TJP1, CLPP, NODAL, TMEM238, FH, COMP, SOS1, TPM1, ACTN4, CLDN5, CAMK2N1, ADCY9, BLOC1S4, SGPP1, MGLL, EGR3, MMD, FAM47E, LORICRIN,
TECPR1, EVC, CTBS, DNAJA2, H4C1, GSTO2, GKN2, ASB18, PRRT4, KLHL21, PHYHD1, PHLDA3, PGM5, ABCA5, NUDT16, SLC25A20, UBXN7, HCN2, CTTNBP2NL, TSLIG3A, HSPB2, KLF2, TNFSF4, PDGFRA, UBE2O,
COMMD8, PLP1, SGSH, PKNOX2, NPNT, MLLT11, MYB, KIF1A, SCX, ZCCHC4, ZSCAN16, ROPN1L, BCDIN3D, KCNH5, PRODH, BAZ1B, PANX3, ANO4, RAB39B, ACBD4, FLT3LG, BAIAP2, ISL2, MATN3, CEP85L,
CALM3, PSMB10, RAB43, GDPGP1, CEP128, VEGFB, VAX2, CHRM3, TTC19, MFSD6L, TRIM7, KIF2C, GLI4, STK35, PHACTR2, GTF2A1L, BLOC1S5, CYBC1, PLEKHG3, IDH1, OSBPL5, SRPX, KAT2A, FSCB, FANCF,
PFN4, SLC25A22, DBNDD1, TMED3, SEPHS1, GATD1, MYNN, ADAM15, TAB3, SMAP1, MBLAC2, RHOT1, BBS7, TAF3, MYO10, ESRRB, BBLN, TMEM74B, MYSM1, RAMP1, C11orf16, PDZD11, MKI67, KBTBD3, EXTL2,
PROCA1, TMEM182, BRI3BP, ZXDA, TMEM64, RASGEF1A, ACADS, ID1, IQCC, STOX1, SLC35B4, TRIM33, PLAUR, QRICH1, KLF8, MYO7B, FCHSD1, DTD1, SSBP4, SMARCD1, MPC2, TF, NEU2, TRIM71, TCF25,
ZNF324B, ZNF155, MTMR1, SMIM8, TMCO2, PHC1, P2RX3, C9orf40, UCN, UQCC4, VSIG2, SLC10A7, HSF4, ZNF660, KCND2, ATP9B, TMEM128, H2BC10, SYCE2, SMIM20, MTMR10, SOX10, ALKBH6, PSCA, PPP3R2,
QTRT1, TSPAN33, HSD11B2, GPR87, IER5L, CREB3L3, AVPR1B, EPS8L1, MIMS2, SERPIND1, ANKRD62, JUN, AGA, PRELID2, TNFRSF13C, IGLON5, H2AC25, HLA-E, KRTAP12-3, MCM9, CHFR, EFCAB3, C20orf202, ADAM10, GPR35,
CDC42BPA, ST7L, INKA1, TRIM8, P2RX5, PDGFRB, FAM117A, GBA1, DIO1, TBC1D9B, GLIPR2, KCNS2, EZH2, GDF15, WNT10B, ALOX15, ZNF445, TSEN15, MTHFD1L, DUSP14, CROCC, ATMIN, SCAND1, LDB1, PSMB9,
GAGE12H, PUM1, RBCK1, STX10, EXOC3L4, HELT, ZNF101, ASTN1, RTL8B, PTP4A2, TSKS, WDR83OS, MAPRE1, ANKMY2, SLC49A3, EFNA4, H2BC26, ZNRD2, PTX4, INCA1, WIPI2, FPGT, ZNF583, BRAP, ASF1B,
PRPH2, CYP11B1, STAT5A, PTPRD, CFAP126, ARL4C, CFAP96, SMIM1, ABCB6, OR4D6, FAM204A, NR6A1, OLIG1, ZNF141, OR1K1, FANCD2, C11orf68, WASHC4, HEPH, SCNN1D, CBLN4, CAMKV, CHGA, HSPG2, ZNF551,
STMN4, ZEB2, OR1J4, FIZ1, PRF1, SHANK1, SV2B, CKB, PCDH12, FANCA, TUBB3, NCDN, HNRNPA0, CPN2, TRIM54, GPRC5B, KCNAB2, UCK2, CACNA1H, CRTC1, ZDHHC19, SERP1, CYP4F12, NEUROG1, CPOX,
ZBTB45, ANKRD30A, CDK15, KCNK18, ZNF792, RNF34, DSG2, MACROH2A1, CACNB3, RNF166, UCP1, TAF11, ZFP36L2, PIM2, GSDMC, TSPAN4, MZT2B, RPUSD1, NADK, PCDHB11, COMMD4, NET1, CLIP3, USP47, HOXB3,
MBOAT7, NARF, CBR4, C6orf62, OR52N2, GLMP, CCL11, SLC25A38, NRP2, B3GNT4, MTFR2, CCDC88C, ERLIN2, VCPIP1, ARC, ABCA6, ZNF84, YIPF2, BAD, RTL5, TCF21, PCNX3, C2CD3, CYP27B1, CDKL5,
HIF1AN, IFITM1, RPS6KA3, SOX21, JUND, CAB39L, PDE4A, XRRA1, KDM5C, TMEM165, COX18, DPYSL2, KCNE2, TARBP1, CENPF, TMED9, GJB6, LGALS3, BAG5, CRIP2, SLC52A1, PLSCR3, ZNF517, P2RX1, PCCA,
LRATD2, LRRTM1, RAF1, CPT1B, GSK3A, OAZ2, LRP1, PLEKHA5, TOP2B, RANBP3, GABARAP, ARHGAP26, FNIP2, UBAP1L, EDEM2, HEMGN, CFAP95, ETHE1, PPM1G, FHOD1, ZNF182, PRR14, XYLT2, DHRS11, RAB11FIP4,
RSAD2, BTRC, ZFAND6, OR10R2, ADIRF, CNOT8, MPP7, GASK1A, RAP1GAP, DNAJB9, SLC38A1, FABP6, H3-3B, NT5C3B, ZNF281, ANKRD16, ZMYND15, LCNL1, FANK1, ESPN, JRKL, SDHAF2, HDGFL1, LIN28A, ITGA8,
ANKRD11, SAMD13, UNC45B, ESX1, TMEM41B, RITA1, KLF10, KCNK17, FPR1, ERRFI1, PIP4K2C, H2AZ2, RNF130, SYNPO2L, TRIM52, TCEA1, WNK4, TTLL11, TMPRSS5, TPRG1, BRD9, DVL3, POLL, CCR6, SPANXN3,
ZP3, H3C10, SLC18B1, STAC3, SREK1, YWHAG, KCTD19, CD38, SMIM17, FANCL, ZC3HAV1L, PROZ, EXD3, HIPK1, CATSPERD, CPE, CDCA3, EFCAB9, LY96, AADACL2, PIPOX, ARHGAP36, ARHGAP11A, WASHC2A, MBD1,
CPSF4L, UBE2J2, RAI1, TSPAN5, LRRC57, CENPX, TAF4B, NFE2L3, TMEM205, HOMER3, NPTX2, DKK3, STAM, SMIM7, ITGB1, FRMPD4, BPNT2, CACNA2D3, RBM41, PDCL2, MMP17, SNURF, H2AC7, COX7B2, CDK5,
HCFC1R1, DPH2, ERICH1, QTMAN, TMEM204, SLITRK3, PRCC, MICALL1, TWF1, CEP162, SUPT3H, MBIP, ELAVL3, LILRA2, CCDC43, PRKD1, NUBPL, ZNF648, PTPN5, PDS5A, TMOD3, ZFYVE27, SLC25A5, COL10A1, SLC45A4,
GPX8, GATAD2B, LTBP3, HINT1, MYL6B, POLH, SLC25A10, TMEFF2, PXMP2, KRT19, LYPD2, SIGLEC12, AAK1, SYNGR1, GDE1, CAPN5, TRPA1, ANHX, ACTBL2, GATAD2A, IL5RA, ABRAXAS1, PPM1D, CUEDC2, RPGRIP1L,
IL10, HGH1, OR8H1, GPR26, GPATCH11, ZNF208, SCYL2, AMMECR1, IFT70A, AQP1, LRRC75B, APOBR, CCDC88B, ZNF428, PSG2, C16orf86, FLOT1, PEX11G, TBC1D32, SYPL1, ELK4, CACNG8, CIMAP1B, CD200R1, PSD3,
ATG14, NME2, MAPRE2, SRXN1, DEFB110, UPK2, SYT12, ACBD6, NR1D2, LAPTM4A, HPSE2, C1orf122, PLSCR5, FBLN2, CAVIN2, RMND5B, MYOD1, EEF2K, CPT1A, MAP3K13, HDHD3, GDPD3, SLC35C1, SYNC, BLTP3A,
PITX1, FKBP10, CCAR2, ARG2, ZMYM3, PRMT9, LRRC10B, SIRAL1, SNX14, FXYD5, RBM38, PRDX4, CCDC17, ADRM1, SGIP1, EOLA2, HAS3, PRMT3, SLX4, VPS36, DPPA4, ERP29, CRIP1, MYO18A, ESCO1,
SPTAN1, NXNL2, RBP3, LMOD1, RPL39L, CADPS, PTCH1, WASHC2C, SOHLH2, OR5D14, YAF2, PDCL, UNG, FCRL3, PYGO1, KLF7, ENTPD5, ASB13, MRM2, TMEM244, ZNF446, MUS81, TUBB4A, DCTN1, LILRB2,
ZNF577, EEF1AKMT2, FBXL3, LIPJ, MIEF1, SARAF, HRG, CEP295, ARID1A, HOXD1, DHRS4L2, RDH5, HSD17B12, CNBP, DNAAF5, AGFG2, PLK3, NRAS, SCEL, DSTYK, TMEM266, SYCP2L, TSLIG2, ALKBH2, RAB29,
CLCNKB, RNF186, OR4K5, UNC45A, RIPOR2, PREX1, PLK2, PTOV1, GNB1, TAF5L, FAM170A, SNX22, CHRNG, NDUFS6, MTUS2, LARP6, ZNF511, RRAGC, TMEM175, DYNAP, POM121L2, C3, ZSCAN1, NPAS4, TRIM32,
CST4, PGGHG, APLP2, TBC1D10C, HAO2, CCDC74A, NRN1L, UBE2Q1, NLRP11, HTR3C, HSF5, BAZ1A, TLR2, PFKFB1, GCSAML, ANKRD40, ZNF596, LZIC, CFAP70, KLHL30, ABHD16A, C17orf58, PPP1R12B, DDI1, JMY,
COL2A1, ZNF205

Link: https://depmap.org/portal/cell_line/ACH-001128
